Organism: Mus musculus
Source: Gene Ontology annotations
Aspect: cellular component
Evidence codes: IEA electronic annotation; ISO sequence orthology

Genes annotated directly (3):
- Cbx3 (chromobox 3): part of, ISO
- Rb1 (RB transcriptional corepressor 1): part of, IEA; ISO
- L3mbtl1 (L3MBTL1 histone methyl-lysine binding protein): part of, ISO

GO term: chromatin lock complex
A chromatin silencing complex that binds and bridges separate nucleosomal histones resulting in heterochromatin assembly and chromatin looping.
Identifier: GO:0061793
Parent terms: is a chromatin silencing complex
